Organism: Mus musculus
Source: Gene Ontology annotations
Aspect: biological process
Evidence codes: IBA biological aspect of ancestor; IMP mutant phenotype

Genes annotated directly (2):
- Evi2b (ecotropic viral integration site 2b): involved in, IMP PMID:28186500; IBA
- Ikzf1 (IKAROS family zinc finger 1): acts upstream of or within, IMP PMID:12406904

GO term: positive regulation of neutrophil differentiation
Any process that activates or increases the frequency, rate or extent of neutrophil differentiation.
Identifier: GO:0045660
Synonyms: up regulation of neutrophil differentiation; up-regulation of neutrophil differentiation; upregulation of neutrophil differentiation
Parent terms: is a positive regulation of granulocyte differentiation; is a regulation of neutrophil differentiation
Regulates: positively regulates neutrophil differentiation
